Organism: Homo sapiens
Source: Harmonizome dataset COSMIC Cell Line Gene Mutation Profiles
Set type: cell line
Association: gene-cell line associations by mutation of gene in cell line
Measurement: gene mutation by data aggregation

Genes (330):
ADARB2, WDR3, HLA-C, ALDH3A1, MYO1F, CCT2, DCAF4L2, PSMC1, NDUFA5, LRIT2, PTPRQ, SLAMF9, PDS5A, FAM171B, ESX1, KDM6A, RHBG, PKD1, SLC16A14, MASP2, STXBP5L, ARHGAP28, COQ8A, EIF4B, ZNF717,
EXTL1, RCC1, PCDHB3, MYC, ADGRF2P, CDC25B, BAIAP2L1, RHPN2, USP48, WDR13, ATG2A, SEZ6L2, ENGASE, ANK3, GATAD2A, DHCR24, PSD, EPHA7, ADAM30, CARD14, MYO9A, AHNAK, FBXW10, DNAH10, PLXND1,
PEAK1, LIN37, EPN3, CFHR4, SV2C, PARD3, SPTBN4, RAB3GAP2, YLPM1, ATMIN, KDM3B, AQP4, MTMR1, ITK, DISP3, POPDC2, TMEM209, FERMT1, UBALD1, THAP5, KCNH1, CLSTN3, KIAA1217, MYH7, VCP,
ADAM28, AFDN, PARN, MYEF2, RANBP10, SAFB2, XYLT2, ENPP2, AGPAT2, ARHGAP40, SCN2B, NADK, SYNGR2, RNF103, PEX11G, RECQL4, C3, AMMECR1, PCDHGA4, PEX5, SON, SUN2, FCER1A, RHPN1, CEP152,
GALK2, VPS54, RPS9, TAF5L, SEC23B, CRIP1, SARS2, GAS2L3, TCP10L2, SFXN2, NOTCH2NLA, FRYL, SLURP1, CD163L1, ADGRB2, TENM4, STBD1, POTEG, ABCD4, WASL, WWC2, TYSND1, KANSL1, MAGEB17, APOB,
CPSF4, PCDHA3, GLI1, UBE2C, SLC13A4, FLCN, DCAF12L2, NHEJ1, FBXO17, MAP2K3, NBPF10, BTBD10, EFCAB11, PKP1, L3MBTL1, SULT1A2, TTN, PAPOLB, REV3L, FAM13B, ACAN, KLHL33, RHOB, DHX38, NOS1,
ROBO2, HTR6, PSPH, GALC, CARMIL1, HYDIN, CRYBG1, SMYD4, STX2, KIAA1549, TBC1D10A, APCDD1, CBR1, PCDHA12, PLA2G4D, KCNH5, CEP72, ACACB, ENTREP1, ZNF417, DPP6, LRPPRC, ZNF609, LDLRAD2, SEZ6L,
CNTN5, NF1, RTL9, TRIM25, RYR2, ADGRB1, KRT12, ZYG11B, MED24, PCDHGB7, ANKRD36, SCO1, PPWD1, ANKRD30A, OR4S2, PLXNA4, SEMA6D, NPY4R, MYPN, RNF17, TAF8, HLA-B, D2HGDH, NUDT22, SLC12A3,
EFCAB5, NKX2-2, MYCN, ATP2B3, DOCK1, MYO7B, CCDC149, PPARGC1A, TRIAP1, DOCK7, MED12L, STC1, ROR2, TPTE, SFPQ, CEP89, EIF4A2, CACNG5, ADORA2B, TDP2, HEY1, TDRD12, DSC1, SPECC1L, NFKBIB,
RIN2, PTX4, MYOF, CD248, SNRPB, B3GNT2, ZYX, EXOC6, RYR3, TRMU, RRP1, HCAR1, IVNS1ABP, MACF1, STH, MUC12, PIK3AP1, CASP14, FAM184B, CCDC150, HRNR, SMARCA2, UGT2B4, TTLL3, MPDZ,
VSTM1, ANKRD33, ANKRD27, NPHP3, STARD13, TMBIM1, PNPLA3, BRSK2, DMPK, IBSP, SEPTIN9, MCC, PPFIA2, KIF20B, SLC6A17, CPT1B, SNRNP200, TMEM94, ZNF841, CARMIL2, KIF4B, TP53, HGD, PTER, CCDC120,
ACOX3, RNF111, SIL1, SET, DHODH, WDR72, ROBO1, TNFSF4, KCNC3, HSP90AB1, PRDM1, ZNF106, SLC7A14, ATP6V1H, SLFN13, FLNC, IFNGR1, GDF9, OR8B3, NSRP1, CFAP58, PPFIBP1, CTTNBP2NL, PTPRH, ATP8B4,
OXR1, GATC, SOX6, SPATS2L, TAF9, FAM13C, XRN1, CEP83, RHCG, MSX1, KMT2C, ATL3, ERN1, KCTD10, THBS3, DYNC1LI2, TEX35, NAA16, ALPL, MYOT, CCNJL, SYNGAP1, MATR3, MUC4, CDKN1A,
CYP7A1, ENTREP2, TCEA3, PCNT, DISP2

Gene set: RT-112
Human urinary bladder transitional cell carcinoma established from the transitional cell carcinoma histological grade G2 excised from a female patient with untreated primary urinary bladder carcinoma in 1973. (BRENDA Tissue and Enzyme Source Ontology, BTO_0003724)
